Gene list: GOBP_ESTABLISHMENT_OF_PROTEIN_LOCALIZATION_TO_POSTSYNAPTIC_MEMBRANE
Species: Mus musculus
Database: MSigDB 2026.2.Mm, GO biological process
Description: establishment of protein localization to postsynaptic membrane
Exact source: GO:1903540

Members (25):
- Arhgap44 (Rho GTPase activating protein 44)
- Clstn1 (calsyntenin 1)
- Cplx1 (complexin 1)
- Dlg3 (discs large MAGUK scaffold protein 3)
- Epb41l1 (erythrocyte membrane protein band 4.1 like 1)
- Exoc4 (exocyst complex component 4)
- Grip1 (glutamate receptor interacting protein 1)
- Grip2 (glutamate receptor interacting protein 2)
- Gripap1 (GRIP1 associated protein 1)
- Lrrc7 (leucine rich repeat containing 7)
- Mapk10 (mitogen-activated protein kinase 10)
- Mylk (myosin, light polypeptide kinase)
- Nsg1 (neuron specific gene family member 1)
- Rab11a (RAB11A, member RAS oncogene family)
- Rab8a (RAB8A, member RAS oncogene family)
- Rapsn (receptor-associated protein of the synapse)
- Sacm1l (SAC1 suppressor of actin mutations 1-like (yeast))
- Scrib (scribbled planar cell polarity)
- Snap23 (synaptosomal-associated protein 23)
- Snap47 (synaptosomal-associated protein, 47)
- Stx3 (syntaxin 3)
- Stx4a (syntaxin 4A (placental))
- Vamp2 (vesicle-associated membrane protein 2)
- Vamp4 (vesicle-associated membrane protein 4)
- Vps35 (VPS35 retromer complex component)
